igg4
Homo sapiens, Harmonizome dataset GeneRIF Biological Term Annotations

A protein complex composed of two identical immunoglobulin heavy chains of an IgG isotype and two identical immunoglobulin light chains, held together by disulfide bonds. An IgG immunoglobulin complex may be embedded in the plasma membrane or present in the extracellular space, in mucosal areas or other tissues, or circulating in the blood or lymph. (Gene Ontology, GO_0071735)

Set type: biological term
Association: gene-biological term associations from literature-supported statements describing functions of genes
Measurement: association by literature curation

Genes (17):
- AGRN (agrin)
- CD274 (CD274 molecule)
- CD4 (CD4 molecule)
- F8 (coagulation factor VIII)
- FCGR2A (Fc gamma receptor IIa)
- FCGR3A (Fc gamma receptor IIIa)
- ICOS (inducible T cell costimulator)
- IGLON5 (IgLON family member 5)
- IL10 (interleukin 10)
- IL21 (interleukin 21)
- IL2RA (interleukin 2 receptor subunit alpha)
- LRP4 (LDL receptor related protein 4)
- MUSK (muscle associated receptor tyrosine kinase)
- TGFB1 (transforming growth factor beta 1)
- TNFRSF18 (TNF receptor superfamily member 18)
- TNFSF13 (TNF superfamily member 13)
- TNFSF18 (TNF superfamily member 18)
